generalized anxiety disorder
Homo sapiens, Harmonizome dataset DISEASES Text-mining Gene-Disease Association Evidence Scores

An anxiety disorder that is characterized by long-lasting anxiety that is not focused on any one object or situation. (Human Disease Ontology, DOID_14320)

Set type: disease
Association: gene-disease associations from automated text-mining of biomedical literature
Measurement: association by text-mining

Genes (117):
HTR1A, SLC6A4, USP39, CRH, HTR2A, GAD2, ADAD2, CRHR1, CAPS2, OIT3, HTR1B, ZDHHC9, GRM2, MEA1, PLXNA2, RGS2, PDLIM4, CCKBR, GABRB1, TNFRSF4, PAWR, NUCB2, ADAT2, PSMD9, MAOA,
MYDGF, DCXR, PDE1A, SRGAP3, TAS1R3, LORICRIN, TOR1A, FAIM2, SLC6A2, BDNF, WDHD1, AMY1B, AMY1A, AMY1C, BMAL2, CORT, BPI, THAP1, ARTN, CTNND2, CYP1A2, WRAP73, AADACL3, GAD1, NMS,
CUTA, TPH1, TPRG1L, DRD2, TACR1, TMEM51, ATAD3A, PPCS, POMC, SGCE, HTR2C, NBL1, COMT, PSAP, PPIG, OPRK1, DRD1, HARS1, SIX5, CRHR2, ASIC1, FXYD1, MPIG6B, MAP3K20, IVL,
LPP, HTR3A, JMJD6, OR10R2, PHGDH, PDYN, ALAD, NR3C1, OPRM1, SLC3A1, PADI4, MAOB, CYP2D7, GP1BA, NPY, CYP2D6, SLC6A1, TAC1, MARS1, CILK1, SP6, LATS1, EPHA4, RUNX1T1, GRM1,
ADORA1, CCNA2, GSR, NFIC, NFIX, CCK, DRD3, DRD4, OR10T2, RNASE2, GCH1, NDUFS7, NDUFS4, WDFY2, GOLPH3, PYY, GRM5
